Organism: Xenopus tropicalis
Source: Gene Ontology annotations
Aspect: biological process
Evidence codes: IBA biological aspect of ancestor

Genes annotated directly (2):
- ntrk1 (neurotrophic receptor tyrosine kinase 1): involved in, IBA
- ntrk3 (neurotrophic receptor tyrosine kinase 3): involved in, IBA

Further genes annotated to more specific terms (6):
ntf4, ppip5k1, kidins220, ngf, bdnf, ntrk2

GO term: cellular response to nerve growth factor stimulus
A process that results in a change in state or activity of a cell (in terms of movement, secretion, enzyme production, gene expression, etc.) as a result of a nerve growth factor stimulus.
Identifier: GO:1990090
Synonyms: cellular response to NGF
Parent terms: is a cellular response to growth factor stimulus; is a response to nerve growth factor
Child terms with annotated genes: nerve growth factor signaling pathway (6); cellular response to brain-derived neurotrophic factor stimulus (1)
